Organism: Homo sapiens
Source: Human Phenotype Ontology gene annotations

Genes with this phenotype in their diseases (2):
- ZSWIM6 (zinc finger SWIM-type containing 6): Acromelic frontonasal dysplasia (ORPHA:1827, very frequent)
- PIGA (phosphatidylinositol glycan anchor biosynthesis class A): multiple congenital anomalies-hypotonia-seizures syndrome 2 (OMIM:300868, 1/1)

Further genes annotated to more specific terms (28):
- INTS11 (integrator complex subunit 11)
- SPTBN1 (spectrin beta, non-erythrocytic 1)
- RTL1 (retrotransposon Gag like 1)
- FGFRL1 (fibroblast growth factor receptor like 1)
- CPLX1 (complexin 1)
- INTS8 (integrator complex subunit 8)
- DPM1 (dolichyl-phosphate mannosyltransferase subunit 1, catalytic)
- PUS7 (pseudouridine synthase 7)
- ASXL2 (ASXL transcriptional regulator 2)
- CDH11 (cadherin 11)
- SPOP (speckle type BTB/POZ protein)
- NSD2 (nuclear receptor binding SET domain protein 2)
- NBAS (NBAS subunit of NRZ tethering complex)
- TMEM53 (transmembrane protein 53)
- CTBP1 (C-terminal binding protein 1)
- LETM1 (leucine zipper and EF-hand containing transmembrane protein 1)
- MEG3 (maternally expressed 3)
- RSPO2 (R-spondin 2)
- TP53RK (TP53 regulating kinase)
- TASP1 (taspase 1)
- DLK1 (delta like non-canonical Notch ligand 1)
- NF1 (neurofibromin 1)
- ALX1 (ALX homeobox 1)
- BICRA (BRD4 interacting chromatin remodeling complex associated protein)
- LMBRD2 (LMBR1 domain containing 2)
- H4C5 (H4 clustered histone 5)
- FBN1 (fibrillin 1)
- WHCR (Wolf-Hirschhorn syndrome)

Phenotype: Abnormality of the glabella
An abnormality of the glabella.
Identifier: HP:0002056
Synonyms: Abnormality of the area between the eyebrows; Glabellar abnormality
Parent terms: is a Abnormal forehead morphology
Child terms with annotated genes: Prominent glabella (26); Depressed glabella (1); Premature glabellar skin wrinkling (1)
